Ssh1 translocon complex
Saccharomyces cerevisiae S288C, Gene Ontology annotations

A translocon complex that contains a core heterotrimer of alpha, beta and gamma subunits, and may contain additional proteins (translocon-associated proteins or TRAPs); in budding yeast the core proteins are Ssh1p, Sbh2p, and Sss1p. The Ssh1 translocon complex is involved in the cotranslational pathway of protein transport across the ER membrane, and recognizes proteins bearing strongly hydrophobic signal sequences.

Identifier: GO:0071261
Parent terms: is a translocon complex
Aspect: cellular component
Evidence codes: IBA biological aspect of ancestor; IDA direct assay; IPI physical interaction

Genes annotated directly (3):
- SSS1 (translocon subunit SSS1): part of, IDA PMID:8612571; IPI PMID:8612571; IBA
- SBH2 (Arf family guanine nucleotide exchange factor SBH2): part of, IDA PMID:8612571; IPI PMID:8612571
- SSH1 (Ssh1p): part of, IDA PMID:8612571; IPI PMID:8612571
